GO0021522 spinal cord motor neuron differentiation
Mus musculus, miEAA, miRWalk GO mature

microRNAs (11):
- mmu-miR-122-5p
- mmu-miR-124-3p
- mmu-miR-136-5p
- mmu-miR-181a-5p
- mmu-miR-30e-5p
- mmu-miR-324-3p
- mmu-miR-340-5p
- mmu-miR-34b-5p
- mmu-miR-362-5p
- mmu-miR-541-5p
- mmu-miR-7b-5p
